# Splat_350, allen brain

Organism: Homo sapiens
Source: Human Reference Atlas ASCT+B tables
Organ: allen brain
References: Siletti, Kimberly et al. 2022. "Transcriptomic diversity of cell types across the adult human brain." bioRxiv. https://doi.org/10.1101/2022.10.12.511898; https://doi.org/10.1101/2022.10.12.511898

Gene markers (4):
- ADAMTSL1 (ADAMTS like 1)
- HTR2C (5-hydroxytryptamine receptor 2C)
- TTR (transthyretin)
- SLC6A5 (solute carrier family 6 member 5)

Located in: medulla oblongata
